SIX5 (SIX homeobox 5)
Homo sapiens, ChEA3, Enrichr query co-occurrence library

Content: the 300 genes that most often appear with the factor in gene lists submitted for enrichment analysis

Co-occurring genes (298):
BHLHE40, NCOA3, EGR1, LRIG1, ID3, DDIT4, FOS, GATD3, HOOK2, GDF15, PXDN, JUN, FZD2, BCL3, LTBP4, CELSR1, JUNB, ZFP36L1, DDR2, HHAT, SOX4, SOX9, DMPK, COL18A1, CDKN1A,
MYC, COL1A1, ID1, FSCN1, ITM2C, SMIM29, FOSL2, MRC2, AURKB, CTDSP2, DHRS3, GC, CKB, RHOB, FGFRL1, FANCA, SERPINB8, SERPINH1, JUND, LOXL2, PTP4A3, CRIP2, NFIB, CCND1, IGFBP4,
HIC1, VEGFA, DPYSL2, AGRN, GADD45B, PRKCSH, MLF2, SORBS3, AHNAK, PLEC, IRS1, FZD9, JUP, NR2F6, KLF4, HSPB1, DMWD, APOE, SREBF1, FADS1, TEAD2, PKN1, SMAD3, ITPKB, NR2F2,
NFIX, MMP14, NFATC4, TCF7L1, BTG2, EFNA2, THBS1, MAFB, RXRA, FASN, TNS3, CEBPB, ZFP36, DLEC1, COL6A2, PHLDA1, PLEKHH3, DNPEP, LAMA5, DDAH2, EFNA1, SMAD6, TCF7L2, NFKB2, TINAGL1,
RARG, GLI2, BCL9L, TXNIP, LFNG, MXD4, ID2, HSPG2, KCTD15, BCL6, KLF2, ZFP36L2, SLC1A5, EGR3, CCN1, CXCR4, LGALS1, CEBPD, ADAMTS1, COL5A1, ABCA1, C1D, CITED2, PTPRS, ZFHX3,
CTXN1, SMOX, NR4A1, INF2, NFIA, ADM, TLE2, BBC3, IGFBP5, IER5L, HYAL1, DDOST, LZTS2, NFATC1, CCN2, MELTF, DUSP12, SGK1, LTBP2, IRF1, GADD45G, IRF2BPL, TRIM8, NEURL1, VSIG2,
EPAS1, CHD6, MDK, FOXC1, NR2F1, RCOR2, JAG1, COL6A1, TEAD3, TAGLN, NLGN2, MMP15, CHPF, ZNF467, LGALS3, NCOR2, PIGQ, CYP1B1, EPHB4, PLXNB2, TSPAN4, COL4A1, FCGRT, NRP1, LAMC1,
DUSP6, SCARF2, NOTCH1, ITGB4, FZD7, ATF3, TGFBI, NRARP, MYL9, TRAF3, C1QTNF1, MAFF, LMNA, CAVIN1, ZMIZ1, TSKU, IFITM3, IRF7, GAS1, NDRG1, PLXND1, SH3PXD2A, THBS3, GBP2, CDKN1C,
EPHX1, TMEM132A, NOTCH3, MARVELD1, CEBPA, BAG3, LOXL1, NFIC, ULK1, IRS2, IER2, AJUBA, SOX12, PLXNB1, CXXC5, GSN, TNRC18, JADE2, EPHB3, MEGF6, NUAK1, FGFR1, IRX3, PXMP2, TBX2,
MXI1, SOX13, ANTXR2, TGFBR3, CCND2, PGF, FLNB, FOXO3, IGFBP3, PLPPR3, GATA2, FOSB, BCAR1, BMF, CAMK2N1, CCDC102A, CDC42EP1, GLIS2, PLPP3, GPRC5C, VCAN, LRP5, FGFR3, IDUA, MKNK2,
SMTN, PIEZO1, SOCS3, PRNP, TGM2, NAV2, MFAP2, CHEK2, PDLIM7, TNS2, CTDSP1, SELENBP1, ETF1, DBN1, FOSL1, GPNMB, MAZ, EGR2, H1-10, MFGE8, TRIM47, OSER1, TNFAIP2, TSC22D1, IER3,
SLC43A2, NECTIN2, SERPINE2, LDLR, GPSM1, PIGU, EMILIN1, HTRA1, UHRF1, SDC4, HOOK1, TSC22D3, MYLK, KLF9, NIBAN1, NPPC, MYB, COL16A1, FBXL19, TNS1, CRABP2, DUSP5, COL4A2
